Set: NCI-H1568
Species: Homo sapiens
Database: Harmonizome dataset Klijn et al., Nat. Biotechnol., 2015 Cell Line Gene Mutation Profiles
Description: disease: adenocarcinoma; non-small cell lung cancer (lung primary) (Cell Line Ontology, CLO_0008001)
Set type: cell line
Association: gene-cell line associations by mutation of gene in cell line
Measurement: single nucleotide polymorphism by microarray

Genes (251):
ABCB10 ABCC1 ABLIM3 ACAD10 ACIN1 ADD1 ADGRA3 AFDN ALMS1 ALPG APBA2 ARHGAP17 ARSG ASAP1 ATF2 ATF6 ATM ATP10D ATP5F1B ATP6AP1 ATP6V0A4 ATP7B AVPI1 BRAT1 BRIX1
BRSK1 BUD13 C1orf56 CASP8AP2 CBLB CCDC88C CD46 CDK13 CEP72 CERK CHD1 CIB2 CLSPN CLUH CMSS1 COBL COL4A5 COQ10B COX6B1 CSF1R DCLK2 DCLRE1A DDX23 DOK1 E2F8
EDIL3 EGLN2 EGR1 EMC2 EPHB4 ERMP1 FAM120A FASTKD2 FBXL6 FBXO21 FCSK FKBP5 FLNB FLOT1 FNIP1 GAK GAR1 GATAD1 GCC2 GGT7 GLCE GLG1 GLI3 GLOD4 GOLGA4
GOLPH3L GPSM1 GSAP HCFC1 HEATR5B HJURP HMG20A HOXC6 IGF2R IL27RA INTS15 IRS2 JRK KARS1 KAT8 KCNJ11 KDM1B KDM4C KIAA1217 KIF3B KMT2D KMT5B LAMA3 LAMB2 LAMB3
LAPTM4B LARS1 LIMCH1 LINGO2 LMBRD1 LMF1 LMO4 LOC81691 LRP1 LRP4 LRP8 LRRCC1 MAGI1 MAST4 MATK MBNL1 MCOLN2 MED13L MEF2D MFAP3L MPHOSPH8 MPP3 MRC2 MRPL11 MTOR
MUC1 MUC16 MYBL1 MYO10 NANP NDUFAF5 NLGN2 NOTCH3 NPAS2 NRK NSD3 NSMAF NUDT17 NUDT3 NXF1 OTUD1 P3H3 PARD3 PATZ1 PCF11 PCGF6 PDGFC PEAK1 PGGHG PGS1
PHF3 PHLDB1 PHYKPL PLS1 PLXNA1 POLQ POP1 PRKAR2B PRKCZ PRTG PSMB10 PTGFRN PTPN9 RAD21 RAD51AP1 RBL1 RBM14 RBM27 RGL2 RNF139 RNF149 RPS10-NUDT3 RTTN S1PR3 SACS
SEC24B SEMA4C SERPINB1 SHCBP1 SHISA9 SIN3B SIRT2 SLC12A2 SLC12A9 SLC17A5 SLC23A2 SLC2A1 SMARCA4 SNAPC4 SNX15 SPA17 ST6GALNAC6 SVEP1 SVIL SYNPO2 SYVN1 TAF2 TAF5L TFIP11 TFPT
TGFBR1 TGM1 THOC2 TICRR TLN2 TM2D2 TMEM127 TMEM68 TMEM9 TMEM91 TMTC4 TNS1 TP53 TRAPPC14 TRAPPC5 TRIO TTC23 TUBGCP3 TXNDC16 UNC13B USF3 USP33 USP34 UXS1 VIRMA
VWA5A WHR1 YIF1B ZBTB41 ZFC3H1 ZFHX3 ZFP30 ZFYVE27 ZGRF1 ZMAT3 ZNF232 ZNF350 ZNF354A ZNF358 ZNF398 ZNF460 ZNF484 ZNF622 ZNF638 ZNF778 ZNF787 ZNF791 ZNF8 ZNF821 ZNF827
ZNRF2
